MEWO
Homo sapiens, Harmonizome dataset CCLE Cell Line Gene Expression Profiles

Human skin malignant melanoma cell line. (BRENDA Tissue and Enzyme Source Ontology, BTO_0003301)

Set type: cell line
Association: gene-cell line associations by differential expression of gene across cell lines
Measurement: gene expression by microarray

High expression (273):
ETFBKMT, KIN, INVS, SLC67A1-AS, TDRD3, PNLDC1, TRPM1, MSANTD3, MORC1, METTL21EP, LOC100507477, ST8SIA1, PAEP, SLC16A6, MUC7, WDR81, LINC00339, MRPL20, ZFYVE16, ZCCHC9, SHTN1, DENND5B, TIMMDC1, CHAMP1, BEST1,
TPPP, TEX10, NARS2, WRNIP1, TNFRSF14, MYSM1, SUFU, ZNF593, NAV2, HCCAT5, TRIM63, ATP6V0D2, OR5K1, PRKAR1A, LOC152225, NR4A3, PFKFB4, MAP3K3, SLAMF9, LINC00488, TBC1D7, LAMA1, ZNF197, GPM6B, LOC647323,
CA14, SLC7A4, EMSY, EXOSC10, CDK2, SYCP3, WIPI1, TMEM201, PNLIPRP3, SDHB, SPATA31D1, LONP2, LRRC47, GSTO1, ZNF749, PLEKHA5, SLC27A3, FARP2, KAT2B, TRPV4, C16orf95, MITF, NPM1, VPS53, TRIM62,
TMEM192, TEDDM1, SMIM13, DCT, TPCN2, CHL1, CPTP, KIF6, LMTK1, NHSL1, SSU72, GRSF1, ENTHD1, B3GLCT, CAPN3, LOC100505498, CCDC30, TGFBRAP1, DNAJB14, LNX2, PPARGC1A, SH3PXD2B, DOCK7, MBP, SLC5A4,
UBAP1L, UTP20, PLPP4, TIMP2, TRAK2, PMEL, EGR3, KLHL34, ZSCAN23, RNMT, LOC100506207, BIN3, SLC45A2, TEX41, LYSET, ANGPTL2, EN2, LINC00473, CTAGE1, BIRC7, ABCB5, IGSF11, FMN1, MTMR9LP, LNPK,
KLHL21, OR6B1, MOB1B, OR1C1, TXNL4A, POMP, GABRA5, OR5P2, NAV2-AS4, ALX1, RPS6KA5, AMMECR1L, HSBP1L1, CTNNB1, PARD6G, MMP8, TMEM138, INPP4B, PARK7, LOC388942, ITPKB, COA4, AP1S2, ZMYM1, C1orf174,
TMEM64, PHACTR1, DDX11, TYRP1, SNCA, MRPL57, LOC100130357, NUDT9, MBL2, LINC00518, RAB32, MOCOS, B3GAT1, ILKAP, PGM1, EVC2, CHPT1, CD63, MGC16025, FLJ16779, TBC1D16, ATOX1, LDHB, TULP4, SPECC1,
UBL3, EEA1, ZC2HC1C, MLIP, SKIC8, MXI1, MPZ, SNORA71B, ISG20, USP53, OCA2, MME, LOC401068, ALG8, LOC100506351, AKR7A2, PLEKHB2, DDX42, ASPA, TTTY12, TRAV40, GPR137B, ABL2, GXYLT1, MGC2889,
DEFB127, SLC39A12, SOX8, HRH4, BFAR, PMP2, ST6GALNAC2, CES5A, GNPTAB, SORBS1, SKI, RCHY1, GRM6, NPHS2, LOC100287015, USP8, PLEKHG4, ANKRD28, MELTF, ERGIC2, USP35, DAAM2, EXTL1, TENT5D, ASB14,
GPR180, DNAJC16, C10orf90, KIAA0930, ARPC1A, KCNAB1, MDGA2, CYP2U1, SEMA6A, RASGRF1, NSUN3, TARDBP, HTN1, H2AZ1, LPP-AS2, BACE2, UCN2, MAD2L1BP, APC, IFT81, MAP10, ZSCAN20, CROCCP2, ADORA3, PSMC5,
INHBC, MLANA, SPATS1, MICOS10, MIMS1, PSMB6, TRIM65, LDHC, PYY, REG3G, SELENON, DYNLT3, DHX33, GAPDHS, USP48, PRPF38B, AEBP2, GNPDA1, GAB2, ABHD10, JARID2-AS1, CFAP61, CHMP6

Low expression (132):
- RNF13 (ring finger protein 13)
- CPD (carboxypeptidase D)
- GOLPH3L (golgi phosphoprotein 3 like)
- PRKAB1 (protein kinase AMP-activated non-catalytic subunit beta 1)
- ZNF212 (zinc finger protein 212)
- ZNF384 (zinc finger protein 384)
- LPCAT3 (lysophosphatidylcholine acyltransferase 3)
- A4GALT (alpha 1,4-galactosyltransferase (P1PK blood group))
- PCDHB18P (protocadherin beta 18 pseudogene)
- AMH (anti-Mullerian hormone)
- RFNG (RFNG O-fucosylpeptide 3-beta-N-acetylglucosaminyltransferase)
- CYBC1 (cytochrome b-245 chaperone 1)
- EVI5L (ecotropic viral integration site 5 like)
- BCL2L1 (BCL2 like 1)
- SPAG16 (sperm associated antigen 16)
- SHH (sonic hedgehog signaling molecule)
- SEC61B (SEC61 translocon subunit beta)
- SAMD12 (sterile alpha motif domain containing 12)
- LOC375196 (uncharacterized LOC375196)
- PLD3 (phospholipase D family member 3)
- ZBTB5 (zinc finger and BTB domain containing 5)
- SESN2 (sestrin 2)
- LOC90246 (uncharacterized LOC90246)
- ING2 (inhibitor of growth family member 2)
- EBP (EBP cholestenol delta-isomerase)
- MAFG-AS1 (MAFG antisense RNA 1)
- CSNK1D (casein kinase 1 delta)
- FBXL8 (F-box and leucine rich repeat protein 8)
- KLHL40 (kelch like family member 40)
- MMACHC (metabolism of cobalamin associated C)
- ZNF518A (zinc finger protein 518A)
- WDR97 (WD repeat domain 97)
- COL26A1 (collagen type XXVI alpha 1 chain)
- GPS1 (G protein pathway suppressor 1)
- UBAP2 (ubiquitin associated protein 2)
- CCR6 (C-C motif chemokine receptor 6)
- PCSK7 (proprotein convertase subtilisin/kexin type 7)
- P4HB (prolyl 4-hydroxylase subunit beta)
- PHLDB3 (pleckstrin homology like domain family B member 3)
- SIK2 (salt inducible kinase 2)
- ARL16 (ARF like GTPase 16)
- LOC389906
- HAP1 (huntingtin associated protein 1)
- CIMAP1B (ciliary microtubule associated protein 1B)
- CDK10 (cyclin dependent kinase 10)
- XPO6 (exportin 6)
- ABHD16A (abhydrolase domain containing 16A, phospholipase)
- AP2B1 (adaptor related protein complex 2 subunit beta 1)
- ZNF775 (zinc finger protein 775)
- GNAS (GNAS complex locus)
- RAC3 (Rac family small GTPase 3)
- FUT1 (fucosyltransferase 1 (H blood group))
- GOSR1 (golgi SNAP receptor complex member 1)
- JRKL (JRK like)
- KCNQ4 (potassium voltage-gated channel subfamily Q member 4)
- MIOX (myo-inositol oxygenase)
- TMEM205 (transmembrane protein 205)
- LOC100505555 (uncharacterized LOC100505555)
- SLC29A4 (solute carrier family 29 member 4)
- DRC10 (dynein regulatory complex subunit 10)
- DCXR (dicarbonyl and L-xylulose reductase)
- POU5F1P3 (POU class 5 homeobox 1 pseudogene 3)
- TMUB1 (transmembrane and ubiquitin like domain containing 1)
- CMBL (carboxymethylenebutenolidase homolog)
- DCAF12 (DDB1 and CUL4 associated factor 12)
- UBAP1 (ubiquitin associated protein 1)
- IARS1 (isoleucyl-tRNA synthetase 1)
- ACSM5 (acyl-CoA synthetase medium chain family member 5)
- ROCK1 (Rho associated coiled-coil containing protein kinase 1)
- FN3KRP (fructosamine 3 kinase related protein)
- LTB (lymphotoxin beta)
- EXOC3L4 (exocyst complex component 3 like 4)
- FAIM (Fas apoptotic inhibitory molecule)
- LRRC4B (leucine rich repeat containing 4B)
- CD74 (CD74 molecule)
- ZNF398 (zinc finger protein 398)
- SIAH2 (siah E3 ubiquitin protein ligase 2)
- KLHDC3 (kelch domain containing 3)
- ELMOD3 (ELMO domain containing 3)
- ASPSCR1 (ASPSCR1 tether for SLC2A4, UBX domain containing)
- PSD (pleckstrin and Sec7 domain containing)
- MFAP3 (microfibril associated protein 3)
- LOC100130992 (uncharacterized LOC100130992)
- FBXL19 (F-box and leucine rich repeat protein 19)
- ZNF282 (zinc finger protein 282)
- PYDC1 (pyrin domain containing 1)
- ING4 (inhibitor of growth family member 4)
- STK38 (serine/threonine kinase 38)
- SIRT7 (sirtuin 7)
- SLC38A1 (solute carrier family 38 member 1)
- NFKBIL1 (NFKB inhibitor like 1)
- RUSF1 (RUS family member 1)
- PSG5 (pregnancy specific beta-1-glycoprotein 5)
- SPATC1 (spermatogenesis and centriole associated 1)
- LOC400940 (uncharacterized LOC400940)
- MLF2 (myeloid leukemia factor 2)
- CRY2 (cryptochrome circadian regulator 2)
- NUB1 (negative regulator of ubiquitin like proteins 1)
- SPAG4 (sperm associated antigen 4)
- PIGO (phosphatidylinositol glycan anchor biosynthesis class O)
- BLCAP (BLCAP apoptosis inducing factor)
- DCAKD (dephospho-CoA kinase domain containing)
- CNTROB (centrobin, centriole duplication and spindle assembly protein)
- RMND5B (required for meiotic nuclear division 5 homolog B)
- CCL24 (C-C motif chemokine ligand 24)
- PRKX (protein kinase cAMP-dependent X-linked catalytic subunit)
- RTL5 (retrotransposon Gag like 5)
- PEX5 (peroxisomal biogenesis factor 5)
- RFX2 (regulatory factor X2)
- PRPF3 (pre-mRNA processing factor 3)
- APTX (aprataxin)
- LOC388780
- LOC100507054
- GALNT9 (polypeptide N-acetylgalactosaminyltransferase 9)
- DPAGT1 (dolichyl-phosphate N-acetylglucosaminephosphotransferase 1)
- HLA-J (major histocompatibility complex, class I, J (pseudogene))
- WDR83 (WD repeat domain 83)
- DUS1L (dihydrouridine synthase 1 like)
- CDH4 (cadherin 4)
- TMEM63C (transmembrane protein 63C)
- FGF21 (fibroblast growth factor 21)
- IFT172 (intraflagellar transport 172)
- BMAL2 (basic helix-loop-helix ARNT like 2)
- MEG3 (maternally expressed 3)
- BCKDHA (branched chain keto acid dehydrogenase E1 subunit alpha)
- CSTPP1 (centriolar satellite-associated tubulin polyglutamylase complex regulator 1)
- DPEP1 (dipeptidase 1)
- RBP4 (retinol binding protein 4)
- KRT13 (keratin 13)
- NF1 (neurofibromin 1)
- PYCR1 (pyrroline-5-carboxylate reductase 1)
- VPS11 (VPS11 core subunit of CORVET and HOPS complexes)
